phosphogluconate dehydratase activity
Escherichia coli K-12, Gene Ontology annotations

Catalysis of the reaction: 6-phospho-D-gluconate = 2-dehydro-3-deoxy-6-phospho-D-gluconate + H2O.

Identifier: GO:0004456
Parent terms: is a hydro-lyase activity
Aspect: molecular function
Evidence codes: EXP inferred from experiment; IBA biological aspect of ancestor; IDA direct assay; IEA electronic annotation; IMP mutant phenotype

Genes annotated directly (1):
- edd (phosphogluconate dehydratase): enables, EXP PMID:17102132; IDA PMID:1846355; IMP PMID:5337844; IEA; 1 more
